# multiple alae WBPhenotype:0001704

Organism: Caenorhabditis elegans
Source: WormEnrichr library Phenotypes WormBase 2018
Set type: genes associated with a phenotype

Genes (15):
col-19, grd-2, grd-4, grd-5, grd-8, hog-1, ptr-1, ptr-17, ptr-3, ptr-4, qua-1, wrt-1, wrt-4, wrt-7, Y49E10.4
